developmental and epileptic encephalopathy 29
Xenopus tropicalis, Alliance of Genome Resources disease annotations

A developmental and epileptic encephalopathy characterized by onset in the first months of life of refractory myoclonic seizures, poor overall growth, congenital microcephaly with cerebral atrophy and impaired myelination on brain imaging, spasticity with abnormal movements, peripheral neuropathy, and poor visual fixation that has material basis in homozygous or compound heterozygous mutation in the AARS1 gene on chromosome 16q22.

Identifier: DOID:0080451
Synonyms: DEE29; early infantile epileptic encephalopathy 29; EIEE29
Parent terms: is a early infantile epileptic encephalopathy; is a autosomal recessive disease; is a developmental and epileptic encephalopathy
Evidence codes: IEA electronic annotation

Associated genes (1):
- aars1 (alanyl-tRNA synthetase 1): implicated via orthology, IEA based on AARS1 (Hsa)
